Relations of Homo sapiens EXO1 in curated interaction databases, through Pathway Commons

EXO1 interacts with ACTR5 (IntAct/BioGRID) [PMID 26496610]; ATM (BioGRID) [PMID 20019063]; BAP1 (BioGRID) [PMID 32509391]; BLM (IntAct/DIP/BioGRID) [PMID 18971343, 24705021, 31153714]; BRCA1 (BioGRID) [PMID 24705021]; CCNA1 (BioGRID) [PMID 24705021]; CCNA2 (BioGRID) [PMID 24705021]; CCNB1 (BioGRID) [PMID 24705021]; CCNF (BioGRID) [PMID 33729478]; CD14 (IntAct/BioGRID) [PMID 26496610]; CDK1 (BioGRID) [PMID 24705021]; CDK2 (BioGRID) [PMID 24705021]; CFTR (IntAct) [PMID 17110338]; COMT (IntAct/BioGRID) [PMID 26496610]; CTBP1 (DIP) [PMID 26807646]; CTBP2 (DIP) [PMID 26807646]; DCAF1 (BioGRID) [PMID 30352932]; DDB1 (BioGRID) [PMID 30352932]; E2F1 (BIND) [PMID 12808131]; EGLN3 (BioGRID) [PMID 26972000]; EXD2 (DIP) [PMID 26807646]; FHIP1B (IntAct) [PMID 34882091]; H2AX (IntAct) [PMID 21052091]; H2BC21 (BioGRID) [PMID 35271311]; H4C1 (BioGRID) [PMID 30804502, 32966758].
EXO1 interacts with H4C11 (BioGRID) [PMID 30804502, 32966758]; H4C12 (BioGRID) [PMID 30804502, 32966758]; H4C13 (BioGRID) [PMID 30804502, 32966758]; H4C14 (BioGRID) [PMID 30804502, 32966758]; H4C15 (BioGRID) [PMID 30804502, 32966758]; H4C16 (BioGRID) [PMID 30804502, 32966758]; H4C2 (BioGRID) [PMID 30804502, 32966758]; H4C3 (BioGRID) [PMID 30804502, 32966758]; H4C4 (BioGRID) [PMID 30804502, 32966758]; H4C5 (BioGRID) [PMID 30804502, 32966758]; H4C6 (BioGRID) [PMID 30804502, 32966758]; H4C8 (BioGRID) [PMID 30804502, 32966758]; H4C9 (BioGRID) [PMID 30804502, 32966758]; HNF4A (BIND) [PMID 14988562]; KAT2B (BioGRID) [PMID 32966758]; KLC3 (IntAct/BioGRID) [PMID 26496610]; KPNA4 (BioGRID) [PMID 22222486]; KPNB1 (BioGRID) [PMID 22222486]; LLGL2 (IntAct/BioGRID) [PMID 26496610]; MAX (BIND) [PMID 12808131]; MLH1 (BIND/IntAct/BioGRID/HPRD) [PMID 11427529, 11429708, 12414623, 12810663, 14676842, 17148452 and 4 more]; MLH3 (BioGRID) [PMID 32814904]; MRE11 (DIP) [PMID 26807646]; MSH2 (BIND/IntAct/BioGRID/HPRD) [PMID 9788596, 10856833, 11427529, 11429708, 12414623, 19015241 and 2 more]; MSH3 (BIND/BioGRID/HPRD) [PMID 11427529].
EXO1 interacts with MSH6 (BioGRID) [PMID 35271311]; MYC (BIND) [PMID 12808131]; MYEF2 (IntAct/BioGRID) [PMID 26496610]; NBN (BioGRID) [PMID 28216226]; PCNA (BIND/BioGRID) [PMID 14676842, 15225546, 20970388, 25833945]; PLEC (IntAct/BioGRID) [PMID 30021884]; PMS1 (BioGRID) [PMID 17148452]; PMS2 (BIND/BioGRID/HPRD) [PMID 11427529, 17148452]; RBBP8 (IntAct/DIP/BioGRID) [PMID 21052091, 24705021, 26807646]; RPA2 (IntAct) [PMID 21052091]; SENP6 (BioGRID) [PMID 26083678]; SFN (BioGRID) [PMID 22222486]; SLC46A1 (BioGRID) [PMID 35271311]; SSRP1 (BioGRID) [PMID 35271311]; TAF1 (BIND) [PMID 12808131]; TOP1 (BioGRID) [PMID 35271311]; TRIM25 (BioGRID) [PMID 29117863]; UBE2I (BioGRID) [PMID 26083678]; WDR83 (IntAct/BioGRID) [PMID 26186194, 28514442, 33961781]; YWHAB (IntAct/BioGRID) [PMID 21533173, 22222486, 24255178, 35271311, 36931259]; YWHAE (IntAct/BioGRID) [PMID 21533173, 22222486, 35271311, 36931259]; YWHAG (IntAct/BioGRID) [PMID 22222486, 28514442, 35271311, 36931259]; YWHAH (IntAct/BioGRID) [PMID 22222486, 28514442, 33961781, 35271311, 36931259]; YWHAQ (IntAct/BioGRID) [PMID 22222486, 25833945, 35271311, 36931259]; YWHAZ (BioGRID) [PMID 21533173, 22222486, 35271311].
EXO1 is in a complex with MLH1 (CORUM) [PMID 11427529, 14676842]; PCNA (CORUM) [PMID 14676842]; PMS2 (CORUM) [PMID 11427529, 14676842].